microRNA set: sequence-specific DNA binding
Species: Homo sapiens
Database: miEAA, miRPathDB GO Molecular function mature

microRNAs (176):
hsa-let-7c-5p, hsa-let-7f-2-3p, hsa-miR-100-5p, hsa-miR-101-3p, hsa-miR-106a-5p, hsa-miR-106b-3p, hsa-miR-10a-3p, hsa-miR-1179, hsa-miR-1181, hsa-miR-1185-2-3p, hsa-miR-1207-5p, hsa-miR-1246, hsa-miR-1252-5p, hsa-miR-125a-5p, hsa-miR-125b-5p, hsa-miR-126-3p, hsa-miR-126-5p, hsa-miR-1277-5p, hsa-miR-128-3p, hsa-miR-130a-3p, hsa-miR-130b-3p, hsa-miR-133b, hsa-miR-135a-5p, hsa-miR-138-5p, hsa-miR-139-5p,
hsa-miR-140-5p, hsa-miR-142-5p, hsa-miR-144-3p, hsa-miR-145-5p, hsa-miR-149-5p, hsa-miR-155-5p, hsa-miR-15a-5p, hsa-miR-15b-5p, hsa-miR-17-5p, hsa-miR-181a-5p, hsa-miR-181b-5p, hsa-miR-182-5p, hsa-miR-185-5p, hsa-miR-18a-5p, hsa-miR-190a-3p, hsa-miR-191-5p, hsa-miR-195-5p, hsa-miR-196b-5p, hsa-miR-198, hsa-miR-19a-3p, hsa-miR-19b-3p, hsa-miR-200a-3p, hsa-miR-200a-5p, hsa-miR-200b-3p, hsa-miR-200b-5p,
hsa-miR-200c-3p, hsa-miR-203a-3p, hsa-miR-204-5p, hsa-miR-205-5p, hsa-miR-206, hsa-miR-20a-5p, hsa-miR-21-5p, hsa-miR-210-3p, hsa-miR-211-5p, hsa-miR-2115-3p, hsa-miR-214-3p, hsa-miR-218-5p, hsa-miR-22-3p, hsa-miR-221-3p, hsa-miR-223-3p, hsa-miR-2277-5p, hsa-miR-23a-3p, hsa-miR-27a-3p, hsa-miR-27b-3p, hsa-miR-29a-3p, hsa-miR-29b-3p, hsa-miR-300, hsa-miR-302b-5p, hsa-miR-30b-5p, hsa-miR-30c-5p,
hsa-miR-30d-5p, hsa-miR-31-5p, hsa-miR-3175, hsa-miR-3177-3p, hsa-miR-3184-5p, hsa-miR-320c, hsa-miR-324-5p, hsa-miR-326, hsa-miR-33a-5p, hsa-miR-33b-5p, hsa-miR-346, hsa-miR-34a-5p, hsa-miR-34b-5p, hsa-miR-34c-5p, hsa-miR-3657, hsa-miR-3692-3p, hsa-miR-374a-5p, hsa-miR-378a-3p, hsa-miR-381-3p, hsa-miR-410-3p, hsa-miR-423-5p, hsa-miR-424-5p, hsa-miR-4278, hsa-miR-429, hsa-miR-4423-3p,
hsa-miR-4447, hsa-miR-4467, hsa-miR-4472, hsa-miR-449a, hsa-miR-4666b, hsa-miR-4669, hsa-miR-4708-3p, hsa-miR-4723-5p, hsa-miR-4763-3p, hsa-miR-4795-3p, hsa-miR-485-3p, hsa-miR-494-3p, hsa-miR-497-5p, hsa-miR-5011-5p, hsa-miR-513a-5p, hsa-miR-517b-3p, hsa-miR-519a-3p, hsa-miR-519b-3p, hsa-miR-519c-3p, hsa-miR-543, hsa-miR-548a-5p, hsa-miR-548ab, hsa-miR-548ad-5p, hsa-miR-548ae-5p, hsa-miR-548ak,
hsa-miR-548am-5p, hsa-miR-548ap-5p, hsa-miR-548aq-5p, hsa-miR-548ar-5p, hsa-miR-548as-5p, hsa-miR-548at-5p, hsa-miR-548au-5p, hsa-miR-548ay-5p, hsa-miR-548b-5p, hsa-miR-548bb-5p, hsa-miR-548c-5p, hsa-miR-548d-5p, hsa-miR-548h-5p, hsa-miR-548i, hsa-miR-548j-5p, hsa-miR-548l, hsa-miR-548o-5p, hsa-miR-548w, hsa-miR-548y, hsa-miR-559, hsa-miR-5681b, hsa-miR-5701, hsa-miR-574-3p, hsa-miR-582-5p, hsa-miR-605-5p,
hsa-miR-6069, hsa-miR-6081, hsa-miR-6083, hsa-miR-615-3p, hsa-miR-6512-5p, hsa-miR-671-5p, hsa-miR-675-5p, hsa-miR-6777-5p, hsa-miR-6786-3p, hsa-miR-6805-5p, hsa-miR-6810-5p, hsa-miR-6816-5p, hsa-miR-6820-5p, hsa-miR-6832-3p, hsa-miR-6835-3p, hsa-miR-6870-5p, hsa-miR-6885-5p, hsa-miR-6889-5p, hsa-miR-708-5p, hsa-miR-7111-5p, hsa-miR-9-3p, hsa-miR-9-5p, hsa-miR-92a-2-5p, hsa-miR-93-5p, hsa-miR-95-5p,
hsa-miR-96-5p
